PMC10361908-10120 2023 1395 MOESM7 ESM.pdf-38-ENSG00000115694 STK25
Homo sapiens, Enrichr library Rummagene kinases

Study: PMC10361908
Set type: gene sets mined from supplementary tables of open-access papers
Resource: https://rummagene.com/

Genes (26):
- SHISA2 (shisa family member 2)
- CLSPN (claspin)
- BOK (BCL2 family apoptosis regulator BOK)
- GINS3 (GINS complex subunit 3)
- BIN1 (bridging integrator 1)
- CERS5 (ceramide synthase 5)
- NRIP1 (nuclear receptor interacting protein 1)
- PKD2L1 (polycystin 2 like 1, transient receptor potential cation channel)
- MEOX1 (mesenchyme homeobox 1)
- CABP1 (calcium binding protein 1)
- ANKRD23 (ankyrin repeat domain 23)
- TACC1 (transforming acidic coiled-coil containing protein 1)
- SIX5 (SIX homeobox 5)
- PMAIP1 (phorbol-12-myristate-13-acetate-induced protein 1)
- MOB3C (MOB kinase activator 3C)
- CPNE7 (copine 7)
- FJX1 (four-jointed box kinase 1)
- PRR15 (proline rich 15)
- F2R (coagulation factor II thrombin receptor)
- PER1 (period circadian regulator 1)
- EML4 (EMAP like 4)
- LYPLA1 (lysophospholipase 1)
- PXMP2 (peroxisomal membrane protein 2)
- ETV4 (ETS variant transcription factor 4)
- CYC1 (cytochrome c1)
- TRIM25 (tripartite motif containing 25)
